Organism: Mus musculus
Source: MSigDB 2026.2.Mm, GO biological process

Members (11):
- C3 (complement component 3)
- Fcer1g (Fc receptor, IgE, high affinity I, gamma polypeptide)
- Fcgr1 (Fc receptor, IgG, high affinity I)
- Fcgr2b (Fc receptor, IgG, low affinity IIb)
- Fcgr3 (Fc receptor, IgG, low affinity III)
- Fcgr4 (Fc receptor, IgG, low affinity IV)
- Ighe (Immunoglobulin heavy constant epsilon)
- Ighg1 (immunoglobulin heavy constant gamma 1 (G1m marker))
- Ighg2b (immunoglobulin heavy constant gamma 2B)
- Ighg2c (immunoglobulin heavy constant gamma 2C)
- Ighg3 (Immunoglobulin heavy constant gamma 3)

Gene set: GOBP_TYPE_II_HYPERSENSITIVITY
type II hypersensitivity
Exact source: GO:0002445
